Natural Killer Cell Marrow CL:0000623
Mus musculus, Enrichr library Tabula Muris

Set type: marker genes of a cell type
Resource: https://tabula-muris.ds.czbiohub.org/

Genes (68):
- Phactr3 (phosphatase and actin regulator 3)
- Il18r1 (interleukin 18 receptor 1)
- Sh2d1a (SH2 domain containing 1A)
- Prf1 (perforin 1 (pore forming protein))
- Sidt1 (SID1 transmembrane family, member 1)
- Txk (TXK tyrosine kinase)
- Cd3g (CD3 antigen, gamma polypeptide)
- Cd28 (CD28 antigen)
- Alb (albumin)
- Ccr5 (C-C motif chemokine receptor 5)
- Tbx21 (T-box 21)
- Sytl2 (synaptotagmin-like 2)
- Cd226 (CD226 antigen)
- Pdgfb (platelet derived growth factor subunit B)
- Klrk1 (killer cell lectin-like receptor subfamily K, member 1)
- Cd3e (CD3 antigen, epsilon polypeptide)
- Cxcr3 (C-X-C motif chemokine receptor 3)
- Ptpn22 (protein tyrosine phosphatase, non-receptor type 22 (lymphoid))
- Gimap7 (GTPase, IMAP family member 7)
- Prkcq (protein kinase C, theta)
- Ifng (interferon gamma)
- Klrc3 (killer cell lectin-like receptor subfamily C, member 3)
- Zap70 (zeta-chain (TCR) associated protein kinase)
- Itga2 (integrin alpha 2)
- Skap1 (src family associated phosphoprotein 1)
- Gimap4 (GTPase, IMAP family member 4)
- Itk (IL2 inducible T cell kinase)
- Ahnak (AHNAK nucleoprotein)
- Id2 (inhibitor of DNA binding 2)
- Cd7 (CD7 antigen)
- Klrc2 (killer cell lectin-like receptor subfamily C, member 2)
- Cd160 (CD160 antigen)
- Klrd1 (killer cell lectin-like receptor, subfamily D, member 1)
- Eomes (eomesodermin)
- Ctsw (cathepsin W)
- Serpinb9 (serine (or cysteine) peptidase inhibitor, clade B, member 9)
- Tnfrsf9 (tumor necrosis factor receptor superfamily, member 9)
- Itgax (integrin alpha X)
- Sh2d2a (SH2 domain containing 2A)
- Cd3d (CD3 antigen, delta polypeptide)
- Cma1 (chymase 1, mast cell)
- Qrfp (pyroglutamylated RFamide peptide)
- Cd247 (CD247 antigen)
- Traf1 (TNF receptor-associated factor 1)
- Gzma (granzyme A)
- Styk1 (serine/threonine/tyrosine kinase 1)
- Ncr1 (natural cytotoxicity triggering receptor 1)
- Cst7 (cystatin F (leukocystatin))
- Ccl5 (C-C motif chemokine ligand 5)
- Slc44a5 (solute carrier family 44, member 5)
- Samd3 (sterile alpha motif domain containing 3)
- Gzmb (granzyme B)
- Thy1 (thymus cell antigen 1, theta)
- Tcf7 (transcription factor 7, T cell specific)
- Il2rb (interleukin 2 receptor, beta chain)
- Arl4d (ADP-ribosylation factor-like 4D)
- Lck (lck proto-oncogene, Src family tyrosine kinase)
- Bcl2 (B cell leukemia/lymphoma 2)
- Klrc1 (killer cell lectin-like receptor subfamily C, member 1)
- Crtam (cytotoxic and regulatory T cell molecule)
- Cd2 (CD2 antigen)
- Nkg7 (natural killer cell group 7 sequence)
- Adamts14 (ADAM metallopeptidase with thrombospondin type 1 motif 14)
- S1pr5 (sphingosine-1-phosphate receptor 5)
- Xcl1 (chemokine (C motif) ligand 1)
- Ppm1j (protein phosphatase 1J)
- Sytl3 (synaptotagmin-like 3)
- Tigit (T cell immunoreceptor with Ig and ITIM domains)
